Organism: Mus musculus
Source: Gene Ontology annotations
Aspect: molecular function
Evidence codes: ISO sequence orthology

Genes annotated directly (1):
- Dck (deoxycytidine kinase): enables, ISO

GO term: pyrimidine deoxyribonucleoside binding
Binding to a pyrimidine deoxyribonucleoside, a compound consisting of a pyrimidine base linked to deoxyribose.
Identifier: GO:0032548
Parent terms: is a pyrimidine nucleoside binding
